# ZNF791 (zinc finger protein 791)

Organism: Homo sapiens
Source: ChEA3 tissue library, hematopoietic
Content: genes co-expressed with the factor in samples of this tissue

Co-expressed genes (300):
DAPK2 ADAMTS4 SH2D3A PLPP2 DACT3 NXN RASSF6 SSTR2 CHST6 RP11-286N22.8 IGHVII-30-43 USHBP1 TSLIG3C SPACA9 HAMP CAMK2B KIR3DX1 CFAP221 RIMS2 RP11-111M22.2 TNFRSF9 MPLKIP HCAR1 TEX9 TRIM73
TSPAN10 TMEM145 CA5A ZNF716 C2orf92 DRAXIN NR1I3 GTF2IRD2 C4orf36 CDKL5 FBXO48 RP11-44F14.1 PCDHA10 DENND2C CCDC30 SLITRK2 MDS2 GREB1 ZNF519 KCNJ5 CDH17 KCNJ6 WNT9B TCF23 GPR83
ZNF483 SLC7A14 TACC2 CPT1C SLC52A1 NECTIN4-AS1 SLC35E3 PKD1L2 AC110926.4 GTF2IRD1 GPR157 PLA2G4C RPS6KA5 KIF6 DHFR2 RND1 HES2 RBM22P2 TFAP4 FFAR4 GHR CYP27C1 SLC1A6 RPUSD4 LRRC36
NCMAP DENND2A CACNA1A FRRS1L FBXO27 EMP2 PLA2G2D GLB1L3 WDPCP LASP1NB CYP2B6 NUBPL COLEC12 LINC02898 CACNG8 AS3MT KCNE4 KLHL26 SYTL2 CFAP251 PRSS27 ZNF556 ZBTB8A MOGAT3 TERB1
MARVELD3 HSD11B1L ZBTB8B TMEM266 ADGRF1 ATCAY ONECUT3 FAM227A EFCAB5 SCN3B SMIM31 ELOC HMCN2 PROSER3 TYRO3 RP11-58E21.1 IYD NMNAT1 NKAP DSG3 RILPL1 NOS1 RHBG SCRG1 SLC14A2
ZNF793 SLC24A2 TMEM192 PCDHB1 DISP2 MGAT4C SLC28A2 PDE4C PDP2 DMWD NUGGC FBLIM1 NUDT9 EFCAB12 NPFFR1 AP4S1 PGBD5 OPA3 ESYT3 PLEKHD1 TRIM16L ADAM29 GK5 ZNF382 CYP4F8
KCNH6 TLCD2 GGT6 COPS7B CATSPERG PRR19 PAAF1 GALR1 ZNF713 SPIRE2 MYO15A BNIP3P28 RGS9 FGF13 PRELP RP11-270M14.1 SCIN ZNF99 ZIM3 LRRC74B P2RX5-TAX1BP3 RP11-730A19.5 SERPINA10 PRR27 GSDMA
RP11-124D2.7 ZDHHC24 CYP4B1 TMEM52B ZNF774 CX3CL1 ARPIN DDX25 CCDC198 HAP1 CA6 ZNF383 SYT12 BCAS4 UBE2V1P10 KCNA7 GRIK2 ZNF490 CCR4 ATP6V0D2 PCDHA4 PIGR SLC25A16 PEX26 AMD1P4
SYNPO2L TRPV3 MYH7B AOPEP BSND TMEM169 PGM5P2 POPDC1 CAPS ZNF670-ZNF695 HMGN2P46 C5AR2 A2ML1 KLLN ZNF554 PDE6A CCDC125 GFOD2 CHST5 SRBD1 BMPR1A TMEM212 OR9G2P WTIP RBFOX3
RP5-1193P9.2 CTB-147N14.7 RP11-1437A8.7 RP11-23E10.7 CH17-223I5.7 IGHVII-62-1 RP11-17E15.1 RP11-529J17.5 FXYD6P3 RP11-105L10.1 RP11-627K11.5 AC087651.1 AC005042.1 AC006499.9 AC007322.5 AC008622.1 AC008641.1 AC011380.1 AC012363.1 AC016734.1 AC018902.1 AC022210.1 AC026449.1 AC055866.1 AC069499.1
AC073130.2 AC091304.1 AC098784.1 AC104581.1 AC105009.1 AC126407.1 AL049872.1 AL138751.1 AL158839.1 AL356135.1 AP001888.1 CR759815.1 CR847794.1 CT476828.15 CT476828.7 CT476828.8 CTD-2031P19.4 GU182354.5 GU182358.3 HCG19P IGHD1-1 IGHD1-14 IGHD1-20 IGHD1-26 IGHD1-7
IGHD1OR15-1A IGHD1OR15-1B IGHD2-21 IGHD4-11 IGHD4-17 IGHD4-23 IGHD4-4 IGHD4OR15-4A IGHD4OR15-4B IGHD5-12 IGHD5-18 IGHD5-24 IGHD5-5 IGHD5OR15-5A IGHD5OR15-5B IGHD6-13 IGHD6-19 IGHD6-25 IGHD6-6 IGHD7-27 IGHV1OR16-2 IGHVIII-22-2 KRT18P53 NMTRS-TGA3-1 RP1-66C13.2
